# gonad

Organism: Caenorhabditis elegans
Source: Alliance of Genome Resources curated wild-type expression
Further genes annotated only to more specific terms: 1019

organ producing either sperm or ova.

Genes expressed here (359):
- ccm-3: (Nematoda Life Stage, in situ reporter) PMID:15338614
- bec-1: (Nematoda Life Stage, in situ reporter) PMID:16111945; (Nematoda Life Stage, in situ reporter) PMID:12958363
- unc-32: (Nematoda Life Stage, RNA in situ) PMID:11110798
- daf-2: (Nematoda Life Stage, RNA in situ) PMID:22359667
- cye-1: (Nematoda Life Stage, immunohistochemistry) PMID:22231398
- mboa-6: (Nematoda Life Stage, in situ reporter) PMID:15338614
- daf-12: (Nematoda Life Stage, in situ reporter) PMID:10859169
- snr-1 (Small nuclear ribonucleoprotein Sm D3): (Nematoda Life Stage, immunohistochemistry) PMID:12225665
- par-4: (Nematoda Life Stage, immunohistochemistry) PMID:10704392
- ife-1: (Nematoda Life Stage, RNA in situ) PMID:11641215; (all stages Ce, expression assay) PMID:32079657
- nhr-23: (Nematoda Life Stage, RNA in situ) PMID:9521900
- ham-1: (adult Ce, in situ reporter) PMID:22901814
- hsp-16.41: (Nematoda Life Stage, in situ reporter) PMID:1550963
- hsp-25: (Nematoda Life Stage, RNA in situ) PMID:16854972
- gon-2 (LSDAT_euk domain-containing protein;Transient receptor potential channel): (Nematoda Life Stage, northern) PMID:11290424
- dgk-4: (Nematoda Life Stage, RNA in situ) PMID:16854972
- zip-4: (Nematoda Life Stage, in situ reporter) PMID:17244357
- nhl-2: (Nematoda Life Stage, immunohistochemistry) PMID:30575518
- mdt-28: (Nematoda Life Stage, in situ reporter) PMID:11997343
- dhhc-4: (Nematoda Life Stage, in situ reporter) PMID:15338614
- rec-8: (Nematoda Life Stage, immunohistochemistry) PMID:11390355
- sas-4: (Nematoda Life Stage, immunohistochemistry) PMID:12600319
- cdc-48.1: (Nematoda Life Stage, in situ reporter) PMID:19773360
- lst-1 (Lateral signaling target 1 protein): (Nematoda Life Stage, RNA in situ) PMID:24567412
- cht-1: (Nematoda Life Stage, RNA in situ) PMID:16854972
- clk-2: (Nematoda Life Stage, expression assay) PMID:33444416
- ife-3: (all stages Ce, expression assay) PMID:32079657
- cogc-5: (Nematoda Life Stage, RNA in situ) PMID:16854972
- nfyc-1: (Nematoda Life Stage, RNA in situ) PMID:15704008
- ftt-2: (Nematoda Life Stage, RNA in situ) PMID:9171285
- snr-3: (Nematoda Life Stage, immunohistochemistry) PMID:12225665
- dgn-1: (Nematoda Life Stage, expression assay) PMID:31387941
- bar-1: (Nematoda Life Stage, immunohistochemistry) PMID:9716532
- tcer-1: (Nematoda Life Stage, in situ reporter) PMID:23444359
- H05L14.2 (RING-type E3 ubiquitin transferase): (Nematoda Life Stage, RNA in situ) PMID:16854972
- F57C9.4: (Nematoda Life Stage, in situ reporter) PMID:11997343
- emb-9: (Nematoda Life Stage, expression assay) PMID:32550405; (Nematoda Life Stage, expression assay) PMID:30992386
- deb-1: (Nematoda Life Stage, immunohistochemistry) PMID:31068058; (Nematoda Life Stage, immunohistochemistry) PMID:17326220
- epi-1: (Nematoda Life Stage, RNA in situ) PMID:12783803
- car-1: (Nematoda Life Stage, RNA in situ) PMID:16854972
- F53H2.3: (Nematoda Life Stage, RNA in situ) PMID:16854972
- tbb-2: (Nematoda Life Stage, immunohistochemistry) PMID:14565976; (Nematoda Life Stage, RNA in situ) PMID:16854972
- erl-1: (Nematoda Life Stage, immunohistochemistry) PMID:22269071
- his-24: (Nematoda Life Stage, in situ reporter) PMID:11245572
- gskl-2: (Nematoda Life Stage, expression assay) PMID:35635101
- tbp-1: (newly molted young adult hermaphrodite Ce, in situ reporter) PMID:30567997
- ubxn-2: (Nematoda Life Stage, immunohistochemistry) PMID:20977550
- Y49G5B.1: (Nematoda Life Stage, RNA in situ) PMID:16854972
- gsp-2: (Nematoda Life Stage, RNA in situ) PMID:12837290; (Nematoda Life Stage, RNA in situ) PMID:16854972
- let-502: (Nematoda Life Stage, in situ reporter) PMID:10208747
- tyms-1: (L3 larva Ce, immunohistochemistry) PMID:22348950; (dauer larva Ce, immunohistochemistry) PMID:22348950; 2 more
- eri-7: (Nematoda Life Stage, in situ reporter) PMID:18784652
- tra-1 (Sex-determining transformer protein 1): (Nematoda Life Stage, in situ reporter) PMID:14993191; (Nematoda Life Stage, immunohistochemistry) PMID:11703944
- inx-22: (Nematoda Life Stage, immunohistochemistry) PMID:25195067
- ceh-20: (Nematoda Life Stage, RNA in situ) PMID:27602485
- vps-35: (Nematoda Life Stage, in situ reporter) PMID:16571624
- egl-43: (Nematoda Life Stage, in situ reporter) PMID:17215301
- inx-9 (Innexin): (Nematoda Life Stage, immunohistochemistry) PMID:25195067
- ceh-79: (Nematoda Life Stage, in situ reporter) PMID:17244357
- mei-2: (Nematoda Life Stage, in situ reporter) PMID:38329452
- efl-1: (Nematoda Life Stage, RNA in situ) PMID:16854972
- oef-1: (postembryonic Ce, in situ reporter) PMID:22901814; (Nematoda Life Stage, RNA in situ) PMID:29167199
- cul-2: (Nematoda Life Stage, immunohistochemistry) PMID:10587644
- ten-1: (Nematoda Life Stage, in situ reporter) PMID:18632986
- glh-3: (Nematoda Life Stage, immunohistochemistry) PMID:10851135
- ceh-85: (Nematoda Life Stage, in situ reporter) PMID:17244357
- hsp-90: (Nematoda Life Stage, immunohistochemistry) PMID:19401205
- aldo-1: (Nematoda Life Stage, RNA in situ) PMID:27602485
- F23B2.7: (Nematoda Life Stage, RNA in situ) PMID:27602485
- med-2: (Nematoda Life Stage, RNA in situ) PMID:16979152
- shc-1: (Nematoda Life Stage, in situ reporter) PMID:18832074
- sea-1: (Nematoda Life Stage, RNA in situ) PMID:17096596
- ruvb-2: (Nematoda Life Stage, immunohistochemistry) PMID:25437307
- gskl-1: (Nematoda Life Stage, expression assay) PMID:35635101
- snr-6: (Nematoda Life Stage, immunohistochemistry) PMID:12225665
- upp-1 (Uridine and thymidine phosphorylase): (Nematoda Life Stage, RT-PCR) PMID:30787374; (Nematoda Life Stage, in situ reporter) PMID:19645718
- pzf-1: (Nematoda Life Stage, RNA in situ) PMID:17096596
- rab-6.2: (Nematoda Life Stage, in situ reporter) PMID:22213799
- rab-1: (Nematoda Life Stage, in situ reporter) PMID:15338614
- oma-2: (Nematoda Life Stage, RNA in situ) PMID:12296824; (Nematoda Life Stage, immunohistochemistry) PMID:12296824
- catp-8: (Nematoda Life Stage, expression assay) PMID:32905774
- pal-1: (Nematoda Life Stage, in situ reporter) PMID:25167051
- ins-23: (adult Ce, in situ reporter) PMID:29303423
- rnr-2: (Nematoda Life Stage, RNA in situ) PMID:16854972
- act-3: (Nematoda Life Stage, immunohistochemistry) PMID:17326220
- ubxn-3: (Nematoda Life Stage, immunohistochemistry) PMID:20977550
- nhr-67: (Nematoda Life Stage, in situ reporter) PMID:19641012
- hsp-16.1: (Nematoda Life Stage, in situ reporter) PMID:1550963
- moe-3: (Nematoda Life Stage, RNA in situ) PMID:12296824
- zyg-12: (Nematoda Life Stage, in situ reporter) PMID:14697201
- his-42 (Histone H3): (L3 larva Ce, in situ reporter) PMID:22901814
- ztf-16: (Nematoda Life Stage, in situ reporter) PMID:20026024
- nyn-3: (Nematoda Life Stage, expression assay) PMID:35947655
- iff-1: (Nematoda Life Stage, RNA in situ) PMID:15003625
- duxl-1: (Nematoda Life Stage, in situ reporter) PMID:17244357
- mbr-1: (Nematoda Life Stage, in situ reporter) PMID:16139210
- him-14: (Nematoda Life Stage, in situ reporter) PMID:27294288
- picd-1: (larva Ce, in situ reporter) PMID:35835800
- sti-1: (Nematoda Life Stage, RNA in situ) PMID:16854972
- syp-1 (uncharacterized protein): (adult hermaphrodite Ce, in situ reporter) PMID:22901814
- mcm-4: (Nematoda Life Stage, immunohistochemistry) PMID:21146520
- W01B6.6: (Nematoda Life Stage, RT-PCR) PMID:30787374
- syp-2: (adult hermaphrodite Ce, in situ reporter) PMID:22901814
- ttx-7: (Nematoda Life Stage, in situ reporter) PMID:17158747
- gon-14: (Nematoda Life Stage, in situ reporter) PMID:16322520
- rpt-2: (Nematoda Life Stage, in situ reporter) PMID:15338614
- fos-1 (Transcription factor fos-1): (Nematoda Life Stage, in situ reporter) PMID:15960981
- cdc-25.2: (adult Ce, RNA in situ) PMID:27104746
- ppk-1: (Nematoda Life Stage, in situ reporter) PMID:18037397
- cyp-31A3: (Nematoda Life Stage, in situ reporter) PMID:19368796
- lgg-1: (Nematoda Life Stage, in situ reporter) PMID:12958363
- mex-1: (Nematoda Life Stage, RNA in situ) PMID:9043088
- pak-1: (Nematoda Life Stage, RNA in situ) PMID:27602485
- snpc-1.3: (Nematoda Life Stage, RNA in situ) PMID:16854972
- cpz-1: (Nematoda Life Stage, in situ reporter) PMID:14630920
- rsp-3: (Nematoda Life Stage, RNA in situ) PMID:11091073
- myo-3: (Nematoda Life Stage, immunohistochemistry) PMID:17326220
- scc-3: (Nematoda Life Stage, immunohistochemistry) PMID:14499625
- tbh-1: (Nematoda Life Stage, RNA in situ) PMID:16854972
- ceh-39 (Homeobox protein ceh-39): (Nematoda Life Stage, in situ reporter) PMID:17244357
- chdh-1: (Nematoda Life Stage, RNA in situ) PMID:16854972
- oma-1: (Nematoda Life Stage, immunohistochemistry) PMID:12296824; (Nematoda Life Stage, RNA in situ) PMID:12296824
- lnkn-1: (Nematoda Life Stage, immunohistochemistry) PMID:25437307
- gpa-16: (Nematoda Life Stage, RNA in situ) PMID:12702662
- snr-2: (Nematoda Life Stage, immunohistochemistry) PMID:12225665
- Y56A3A.22: (Nematoda Life Stage, in situ reporter) PMID:33547005
- him-5: (Nematoda Life Stage, immunohistochemistry) PMID:22267496
- ruvb-1: (Nematoda Life Stage, immunohistochemistry) PMID:25437307
- ifg-1: (Nematoda Life Stage, RNA in situ) PMID:16854972
- lst-4: (Nematoda Life Stage, in situ reporter) PMID:21148288
- ppm-1.G: (Nematoda Life Stage, RNA in situ) PMID:16854972
- let-711: (Nematoda Life Stage, RNA in situ) PMID:16854972
- peb-1: (Nematoda Life Stage, RNA in situ) PMID:15987632
- igcm-2: (Nematoda Life Stage, in situ reporter) PMID:19341471
- lsy-2: (Nematoda Life Stage, RNA in situ) PMID:27602485
- gst-37: (Nematoda Life Stage, in situ reporter) PMID:17989133
- tiam-1: (Nematoda Life Stage, in situ reporter) PMID:19540360
- tsp-21: (adult Ce, in situ reporter) PMID:25978409; (embryo Ce, in situ reporter) PMID:25978409; 1 more
- daz-1 (DAZ protein 1): (Nematoda Life Stage, RNA in situ)
- rbm-26: (Nematoda Life Stage, RNA in situ) PMID:16854972
- pha-4: (Nematoda Life Stage, RNA in situ) PMID:8812130
- F44E7.4: (Nematoda Life Stage, RNA in situ) PMID:16854972
- vps-37: (Nematoda Life Stage, in situ reporter) PMID:15338614
- pqbp-1.1 (WW domain-containing protein): (Nematoda Life Stage, in situ reporter) PMID:19119319
- glh-2: (Nematoda Life Stage, RNA in situ) PMID:8943022
- cest-17: (Nematoda Life Stage, in situ reporter) PMID:15492775
- hut-1 (UAA transporter): (Nematoda Life Stage, in situ reporter) PMID:19270184
- F33H2.3: (Nematoda Life Stage, in situ reporter) PMID:15338614
- C17H12.2: (Nematoda Life Stage, RNA in situ) PMID:16854972
- inx-21: (Nematoda Life Stage, immunohistochemistry) PMID:25195067
- dna-2: (Nematoda Life Stage, immunohistochemistry) PMID:12661765
- irk-1: (Nematoda Life Stage, in situ reporter) PMID:22281198
- snr-5: (Nematoda Life Stage, immunohistochemistry) PMID:12225665
- mig-17: (Nematoda Life Stage, in situ reporter) PMID:17491590; (Nematoda Life Stage, in situ reporter) PMID:24318535; 2 more
- kat-1: (Nematoda Life Stage, immunohistochemistry) PMID:10491098
- sygl-1: (Nematoda Life Stage, RNA in situ) PMID:27705743; (Nematoda Life Stage, RNA in situ) PMID:24567412
- act-2: (Nematoda Life Stage, immunohistochemistry) PMID:17326220
- nhr-213: (Nematoda Life Stage, in situ reporter) PMID:17244357
- ddr-2: (Nematoda Life Stage, in situ reporter) PMID:15338614
- set-6: (Nematoda Life Stage, in situ reporter) PMID:27294288
- akap-1: (Nematoda Life Stage, RNA in situ) PMID:16854972
- rund-1: (Nematoda Life Stage, in situ reporter) PMID:15338614
- lsy-27: (postembryonic Ce, in situ reporter) PMID:22901814
- fkh-6: (L1 larva Ce, expression assay) PMID:32550370; (Nematoda Life Stage, in situ reporter) PMID:14993191; 4 more
- spc-1: (Nematoda Life Stage, in situ reporter) PMID:22901814
- sdz-12: (Nematoda Life Stage, in situ reporter) PMID:17244357
- F23F1.5: (Nematoda Life Stage, in situ reporter) PMID:15338614
- ifet-1: (Nematoda Life Stage, immunohistochemistry) PMID:23264733
- gpd-3: (Nematoda Life Stage, RNA in situ) PMID:27602485
- nfya-2: (Nematoda Life Stage, RNA in situ) PMID:15704008
- hsp-16.2: (Nematoda Life Stage, in situ reporter) PMID:1550963
- vang-1: (Nematoda Life Stage, RNA in situ) PMID:22359667
- act-4: (Nematoda Life Stage, immunohistochemistry) PMID:17326220
- let-765: (Nematoda Life Stage, in situ reporter) PMID:20230814
- tni-1: (Nematoda Life Stage, RNA in situ) PMID:14747334
- sip-1: (Nematoda Life Stage, RNA in situ) PMID:8939966
- rad-51 (DNA repair protein RAD51 homolog): (Nematoda Life Stage, immunohistochemistry) PMID:12684824
- nas-21: (Nematoda Life Stage, in situ reporter) PMID:20109220
- pcm-1: (Nematoda Life Stage, in situ reporter) PMID:18977240
- nfyb-1: (Nematoda Life Stage, RNA in situ) PMID:15704008
- hsp-16.48: (Nematoda Life Stage, in situ reporter) PMID:1550963
- din-1: (Nematoda Life Stage, in situ reporter) PMID:15314028
- fkh-10: (Nematoda Life Stage, in situ reporter) PMID:12568714
- rpt-5: (Nematoda Life Stage, in situ reporter) PMID:15338614
- dpl-1: (Nematoda Life Stage, RNA in situ) PMID:16854972
- tat-6: (adult Ce, in situ reporter) PMID:34746684
- srbc-58: (Nematoda Life Stage, in situ reporter) PMID:29293491; (Nematoda Life Stage, in situ reporter) PMID:15338614
- T07F8.4: (Nematoda Life Stage, in situ reporter) PMID:17244357
- prp-40: (Nematoda Life Stage, expression assay) PMID:34348142
- rbx-1: (Nematoda Life Stage, RNA in situ) PMID:14622138
- cnb-1 (EF-hand domain-containing protein;Protein phosphatase 2B regulatory subunit cnb-1): (Nematoda Life Stage, in situ reporter) PMID:15338614
- prdx-2: (Nematoda Life Stage, immunohistochemistry) PMID:19064914
- top-3A: (Nematoda Life Stage, RNA in situ) PMID:10756204
- eor-1: (Nematoda Life Stage, in situ reporter) PMID:21177963
- lat-1: (Nematoda Life Stage, in situ reporter) PMID:19853563
- paa-1: (Nematoda Life Stage, RT-PCR) PMID:30787374
- rme-1: (Nematoda Life Stage, western) PMID:11389442
- F53H1.4 (PHD-type domain-containing protein): (Nematoda Life Stage, RNA in situ) PMID:16854972
- vps-11: (Nematoda Life Stage, RNA in situ) PMID:16854972
- apx-1: (Nematoda Life Stage, in situ reporter) PMID:19564624
- nhr-207: (Nematoda Life Stage, in situ reporter) PMID:17244357
- snr-4: (Nematoda Life Stage, immunohistochemistry) PMID:12225665
- hlh-2: (Nematoda Life Stage, RNA in situ) PMID:17096596
- mbk-2: (Nematoda Life Stage, in situ reporter) PMID:27294288
- lin-25: (Nematoda Life Stage, immunohistochemistry) PMID:9806929
- zen-4: (Nematoda Life Stage, in situ reporter) PMID:23370148
- let-721: (Nematoda Life Stage, in situ reporter) PMID:19774399
- kin-1: (Nematoda Life Stage, in situ reporter) PMID:27496951
- larp-1: (Nematoda Life Stage, in situ reporter) PMID:15338614
- pat-4: (Nematoda Life Stage, in situ reporter) PMID:24314125
- ubxn-1: (Nematoda Life Stage, immunohistochemistry) PMID:20977550
- dsb-2 (Double-Strand Break factor): (Nematoda Life Stage, immunohistochemistry) PMID:23950729
- vps-32.1: (Nematoda Life Stage, immunohistochemistry) PMID:19432559
- snb-1: (Nematoda Life Stage, in situ reporter) PMID:15338614
- cdk-11.2: (Nematoda Life Stage, RNA in situ) PMID:27602485
- adm-4: (Nematoda Life Stage, in situ reporter) PMID:35294233
- cyd-1 (G1/S-specific cyclin-D): (Nematoda Life Stage, in situ reporter) PMID:10518501
- utx-1: (Nematoda Life Stage, RNA in situ) PMID:27602485
- snr-7: (Nematoda Life Stage, immunohistochemistry) PMID:12225665
- gem-1 (MFS domain-containing protein): (Nematoda Life Stage, in situ reporter) PMID:11997343; (Nematoda Life Stage, in situ reporter) PMID:19087963
- unc-15: (Nematoda Life Stage, immunohistochemistry) PMID:17326220
- doxa-1: (Nematoda Life Stage, in situ reporter) PMID:23028364
- mig-18: (Nematoda Life Stage, in situ reporter) PMID:24318535
- nck-1: (Nematoda Life Stage, in situ reporter) PMID:21443870
- set-1: (Nematoda Life Stage, RNA in situ) PMID:12119097
- fust-1: (Nematoda Life Stage, expression assay) PMID:34740247
- sur-5: (Nematoda Life Stage, in situ reporter) PMID:9671465
- rab-11.1: (Nematoda Life Stage, RNA in situ) PMID:16854972
- vav-1: (Nematoda Life Stage, in situ reporter) PMID:16213217
- snrp-200: (Nematoda Life Stage, in situ reporter) PMID:11997343
- ret-1: (Nematoda Life Stage, RNA in situ) PMID:12054525
- sel-10: (Nematoda Life Stage, in situ reporter) PMID:29496961
- med-1: (Nematoda Life Stage, RNA in situ) PMID:16979152
- let-60: (Nematoda Life Stage, in situ reporter) PMID:9533963
- tag-52 (Putative protein tag-52): (Nematoda Life Stage, in situ reporter) PMID:19540360
- cyb-1: (Nematoda Life Stage, immunohistochemistry) PMID:19829076
- pmk-3: (Nematoda Life Stage, RNA in situ) PMID:27602485
- cdk-4: (Nematoda Life Stage, in situ reporter) PMID:10518501
- inx-14: (Nematoda Life Stage, immunohistochemistry) PMID:25195067
- sex-1: (Nematoda Life Stage, in situ reporter) PMID:30404043
- tat-2: (Nematoda Life Stage, in situ reporter) PMID:22438816
- hipr-1: (Nematoda Life Stage, in situ reporter) PMID:12651157
- pos-1: (Nematoda Life Stage, immunohistochemistry) PMID:9834181; (Nematoda Life Stage, RNA in situ) PMID:9834181
- vha-7: (Nematoda Life Stage, RNA in situ) PMID:11110798
- kgb-1: (adult Ce, in situ reporter) PMID:25500773
- W08E12.7: (Nematoda Life Stage, in situ reporter) PMID:17244357
- atg-4.2: (Nematoda Life Stage, in situ reporter) PMID:27294288
- lea-1: (Nematoda Life Stage, RNA in situ) PMID:16854972
- ldb-1: (Nematoda Life Stage, in situ reporter) PMID:17244357
- lin-26 (Transcription factor lin-26): (Nematoda Life Stage, immunohistochemistry) PMID:9671593; (Nematoda Life Stage, immunohistochemistry) PMID:8787733
- ost-1: (Nematoda Life Stage, in situ reporter) PMID:11997343
- pqn-65: (Nematoda Life Stage, RNA in situ) PMID:27602485
- R04F11.5: (Nematoda Life Stage, in situ reporter) PMID:15338614; (Nematoda Life Stage, in situ reporter) PMID:21611156
- ogr-2 (SPK domain-containing protein): (Nematoda Life Stage, expression assay) PMID:30867196
- cat-1: (Nematoda Life Stage, immunohistochemistry) PMID:9870940
- lin-15A: (Nematoda Life Stage, RNA in situ) PMID:27602485
- nhr-25: (Nematoda Life Stage, RNA in situ) PMID:16890160; (Nematoda Life Stage, RNA in situ) PMID:10971653
- mpk-1: (Nematoda Life Stage, RNA in situ) PMID:16854972
- hrg-13: (Nematoda Life Stage, RNA in situ) PMID:27602485
- unc-89: (Nematoda Life Stage, immunohistochemistry) PMID:17326220
- cul-4: (Nematoda Life Stage, in situ reporter) PMID:27294288
- top-1: (Nematoda Life Stage, RNA in situ) PMID:11318873
- rpl-24: (Nematoda Life Stage, in situ reporter) PMID:15338614
- esyt-2: (Nematoda Life Stage, in situ reporter) PMID:11997343
- unc-50: (Nematoda Life Stage, RNA in situ) PMID:16854972
- cle-1: (Nematoda Life Stage, immunohistochemistry) PMID:11257122
- baf-1: (Nematoda Life Stage, in situ reporter) PMID:17698609
- F53E10.6: (larva Ce, in situ reporter) PMID:20226563; (adult Ce, in situ reporter) PMID:20226563
- cyk-4: (Nematoda Life Stage, in situ reporter) PMID:23370148
- ced-9: (Nematoda Life Stage, RNA in situ) PMID:16854972
- gld-1: (Nematoda Life Stage, immunohistochemistry) PMID:8948583; (Nematoda Life Stage, immunohistochemistry) PMID:22231398; 1 more
- ajm-1: (Nematoda Life Stage, in situ reporter) PMID:15151982
- asb-2: (Nematoda Life Stage, RNA in situ) PMID:27602485
- smp-1: (Nematoda Life Stage, in situ reporter) PMID:11959817
- ntl-9: (Nematoda Life Stage, RNA in situ) PMID:16854972
- mir-39: (Nematoda Life Stage, northern) PMID:11679671
- ceh-18: (Nematoda Life Stage, in situ reporter) PMID:17244357
- dsb-1: (Nematoda Life Stage, immunohistochemistry) PMID:23990794; (Nematoda Life Stage, immunohistochemistry) PMID:23950729
- crh-1: (Nematoda Life Stage, RNA in situ) PMID:12231504
- timp-1 (NTR domain-containing protein): (Nematoda Life Stage, in situ reporter) PMID:30992386
- mai-2: (Nematoda Life Stage, in situ reporter) PMID:15338614
- inx-8: (Nematoda Life Stage, immunohistochemistry) PMID:25195067
- rsp-8: (Nematoda Life Stage, in situ reporter) PMID:15338614
- gap-2: (Nematoda Life Stage, RNA in situ) PMID:9619631
- spk-1: (Nematoda Life Stage, RNA in situ) PMID:11091073
- sftb-2: (Nematoda Life Stage, in situ reporter) PMID:15338614
- vit-2: (adult Ce, in situ reporter) PMID:26671266
- pdk-1: (Nematoda Life Stage, in situ reporter) PMID:10364160
- nid-1: (Nematoda Life Stage, expression assay) PMID:32550405; (Nematoda Life Stage, immunohistochemistry) PMID:11071916
- spas-1: (Nematoda Life Stage, RNA in situ) PMID:17531954
- R155.3: (Nematoda Life Stage, RT-PCR) PMID:30787374
- ucr-2.1: (Nematoda Life Stage, RNA in situ) PMID:27602485
- acl-1: (Nematoda Life Stage, RNA in situ) PMID:27602485
- tres-1: (Nematoda Life Stage, RNA in situ) PMID:16854972
- cgh-1: (Nematoda Life Stage, immunohistochemistry) PMID:11546739; (Nematoda Life Stage, RNA in situ) PMID:11546739
- gcy-28: (Nematoda Life Stage, in situ reporter) PMID:16547101
- nuo-6: (Nematoda Life Stage, in situ reporter) PMID:20346072
- F36D3.1: (Nematoda Life Stage, RNA in situ) PMID:27602485
- unc-52: (Nematoda Life Stage, immunohistochemistry) PMID:17326220
- atx-2: (Nematoda Life Stage, immunohistochemistry) PMID:15342467; (Nematoda Life Stage, RNA in situ) PMID:16854972
- png-1: (Nematoda Life Stage, in situ reporter) PMID:20130186
- act-5: (Nematoda Life Stage, immunohistochemistry) PMID:17326220
- tag-123: (Nematoda Life Stage, in situ reporter) PMID:15338614
- gsox-1: (Nematoda Life Stage, RNA in situ) PMID:16854972
- nfya-1: (Nematoda Life Stage, RNA in situ) PMID:15704008
- ztf-8: (Nematoda Life Stage, immunohistochemistry) PMID:25329393
- his-48: (Nematoda Life Stage, RNA in situ) PMID:16854972
- vpr-1: (Nematoda Life Stage, in situ reporter) PMID:22264801
- pes-1: (Nematoda Life Stage, in situ reporter) PMID:21177963
- ceh-14: (L4 larva Ce, in situ reporter) PMID:22901814
- pat-9: (Nematoda Life Stage, immunohistochemistry) PMID:22616817
- rme-2: (Nematoda Life Stage, immunohistochemistry) PMID:14551256
- pop-1: (Nematoda Life Stage, in situ reporter) PMID:15020416; (Nematoda Life Stage, in situ reporter) PMID:17244357; 2 more
- pat-3: (Nematoda Life Stage, immunohistochemistry) PMID:17326220
- kca-1: (Nematoda Life Stage, RNA in situ) PMID:16854972
- lin-31: (Nematoda Life Stage, in situ reporter) PMID:17244357
- par-5: (Nematoda Life Stage, RNA in situ) PMID:9171285
- hmg-3: (L3 larva Ce, in situ reporter) PMID:22901814
- nkat-3: (Nematoda Life Stage, RNA in situ) PMID:27602485
- vab-10: (Nematoda Life Stage, immunohistochemistry) PMID:12756232
- spd-2: (Nematoda Life Stage, immunohistochemistry) PMID:15068791
- mom-5: (Nematoda Life Stage, in situ reporter) PMID:15620652; (Nematoda Life Stage, RNA in situ) PMID:16854972
- chn-1: (Nematoda Life Stage, in situ reporter) PMID:15135044
- qdpr-1: (Nematoda Life Stage, RNA in situ) PMID:27602485
- gon-4: (Nematoda Life Stage, in situ reporter) PMID:11112335
- crld-1: (Nematoda Life Stage, expression assay) PMID:30407909
- mct-6: (Nematoda Life Stage, in situ reporter) PMID:15338614
- csb-1: (Nematoda Life Stage, RNA in situ) PMID:12095617
- vps-52 (Vacuolar protein sorting-associated protein 52 homolog): (Nematoda Life Stage, in situ reporter) PMID:15338614
- atl-1: (Nematoda Life Stage, RNA in situ) PMID:11016841
- mig-6: (Nematoda Life Stage, immunohistochemistry) PMID:19297413
- tin-44: (Nematoda Life Stage, in situ reporter) PMID:15338614
- tag-96: (Nematoda Life Stage, in situ reporter) PMID:15338614
- tli-1: (Nematoda Life Stage, in situ reporter) PMID:15338614
- mir-61: (Nematoda Life Stage, in situ reporter) PMID:19235721
- act-1 (Actin-1): (Nematoda Life Stage, immunohistochemistry) PMID:17326220
- gpb-1 (Guanine nucleotide-binding protein subunit beta-1;WD_REPEATS_REGION domain-containing protein): (Nematoda Life Stage, immunohistochemistry) PMID:8752216
- tbg-1: (Nematoda Life Stage, immunohistochemistry) PMID:11034903
- syx-4: (Nematoda Life Stage, immunohistochemistry) PMID:10421575
- cyb-3: (Nematoda Life Stage, immunohistochemistry) PMID:19829076
- glh-1 (ATP-dependent RNA helicase glh-1): (Nematoda Life Stage, RNA in situ) PMID:8943022
- ctsa-1.1 (Serine carboxypeptidase ctsa-1.1): (Nematoda Life Stage, RNA in situ) PMID:16854972
- unc-59: (L3 larva Ce, expression assay) PMID:32550451; (L2 larva Ce, expression assay) PMID:32550451
- ced-1: (Nematoda Life Stage, in situ reporter) PMID:11163239
- daf-16: (Nematoda Life Stage, RNA in situ) PMID:22359667; (Nematoda Life Stage, in situ reporter) PMID:17244357; 1 more
- ceh-22: (Nematoda Life Stage, in situ reporter) PMID:24346701
- spn-4: (Nematoda Life Stage, RNA in situ) PMID:12702662
- ztf-17: (Nematoda Life Stage, in situ reporter) PMID:17244357
- gon-1: (Nematoda Life Stage, in situ reporter) PMID:10376599
- slfl-5: (Nematoda Life Stage, RNA in situ) PMID:16854972
- cri-2: (Nematoda Life Stage, in situ reporter) PMID:30992386
- dmd-3: (Nematoda Life Stage, in situ reporter) PMID:18550714
- lin-7: (Nematoda Life Stage, expression assay) PMID:33526581
- ima-3: (Nematoda Life Stage, immunohistochemistry) PMID:11311162
- sax-7 (Fibronectin type-III domain-containing protein;Neuroglian): (Nematoda Life Stage, immunohistochemistry) PMID:16023097
- alg-1: (Nematoda Life Stage, in situ reporter) PMID:19627982
- zyg-8: (Nematoda Life Stage, RNA in situ) PMID:16854972
- nud-1: (Nematoda Life Stage, in situ reporter) PMID:11685578
- unc-62: (Nematoda Life Stage, in situ reporter) PMID:17244357

Identifier: WBbt:0005175
Parent terms: is a organ; part of reproductive tract; part of reproductive system
Child terms with annotated genes: hermaphrodite gonad (1057); somatic gonad (601); male gonad (127); distal tip cell (305)
